# 18S rRNA (adenine(1779)-N(6)/adenine(1780)-N(6))-dimethyltransferase activity

Organism: Mus musculus
Source: Gene Ontology annotations
Aspect: molecular function
Evidence codes: IEA electronic annotation; ISO sequence orthology; ISS sequence or structural similarity

Catalysis of the reaction: 4 S-adenosyl-L-methionine + adenine(1779)/adenine(1780) in 18S rRNA = 4 S-adenosyl-L-homocysteine + N(6)-dimethyladenine(1779)/N(6)-dimethyladenine(1780) in 18S rRNA.

Genes annotated directly (1):
- Dimt1 (DIM1 rRNA methyltransferase and ribosome maturation factor): enables, IEA; ISS; ISO

Identifier: GO:0052909
Parent terms: is a rRNA (adenine-N6,N6-)-dimethyltransferase activity
